sulfurtransferase activity
Homo sapiens, Harmonizome dataset GO Molecular Function Annotations 2025

Catalysis of the transfer of sulfur atoms from one compound (donor) to another (acceptor). (Gene Ontology, GO_0016783)

Link: http://amigo.geneontology.org/amigo/term/GO:0016783
Set type: molecular function
Association: gene-molecular function associations from curated gene annotations
Measurement: association by literature curation

Genes (8):
MPST, NFS1, MOCOS, MOCS3, LIAS, CTU2, TSTD1, MOCS2
